Organism: Rattus norvegicus
Source: miEAA, MNDR mature

microRNAs (1):
rno-miR-183-5p

microRNA set: Spinal muscular atrophy
